Compression of spinal cord
Homo sapiens, Enrichr library DisGeNET

Set type: genes associated with a disease
Resource: https://www.disgenet.org

Genes (17):
- AKT1 (AKT serine/threonine kinase 1)
- PHEX (phosphate regulating endopeptidase X-linked)
- APOE (apolipoprotein E)
- CCL2 (C-C motif chemokine ligand 2)
- UCN3 (urocortin 3)
- NME1 (NME/NM23 nucleoside diphosphate kinase 1)
- SLC26A2 (solute carrier family 26 member 2)
- SOD1 (superoxide dismutase 1)
- B3GALT6 (beta-1,3-galactosyltransferase 6)
- TNF (tumor necrosis factor)
- S100B (S100 calcium binding protein B)
- FLNB (filamin B)
- PLAT (plasminogen activator, tissue type)
- TRPV4 (transient receptor potential cation channel subfamily V member 4)
- DDR2 (discoidin domain receptor tyrosine kinase 2)
- DNA2 (DNA replication helicase/nuclease 2)
- ABCD1 (ATP binding cassette subfamily D member 1)
